# ITPase activity

Organism: Mus musculus
Source: Gene Ontology annotations
Aspect: molecular function
Evidence codes: IEA electronic annotation; ISO sequence orthology; ISS sequence or structural similarity

Catalysis of the reaction: ITP + H2O = IDP + H+ + phosphate.

Genes annotated directly (3):
- Entpd1 (ectonucleoside triphosphate diphosphohydrolase 1): enables, ISS; ISO; IEA
- Entpd2 (ectonucleoside triphosphate diphosphohydrolase 2): enables, ISS; ISO; IEA
- Entpd3 (ectonucleoside triphosphate diphosphohydrolase 3): enables, ISO

Identifier: GO:0103023
Parent terms: is a ribonucleoside triphosphate phosphatase activity
